Organism: Mus musculus (genes given as human orthologs)
Source: Harmonizome dataset MPO Gene-Phenotype Associations
Set type: phenotype
Association: gene-phenotype associations from phenotyping studies of knockout mice
Measurement: association by various assays depending on phenotype

Genes (11):
BMP4 BMP8B CRB2 DDX11 FOXF1 LHX1 PDPK1 PRKCI RTEL1 TBX4 ZIC3

Gene list: small allantois
reduced size of the fetal membrane which contributes to the formation of the umbilical cord and placental blood vessels (Mammalian Phenotype Ontology, MP_0004559)
Link: http://www.informatics.jax.org/searches/Phat.cgi?id=MP:0004559
